GO term: storage vacuole
Species: Bos taurus
Database: Gene Ontology annotations
Description: A vacuole that functions primarily in the storage of materials, including nutrients, pigments, waste products, and small molecules.
Identifier: GO:0000322
Parent terms: is a vacuole
Aspect: cellular component
Evidence codes: IEA electronic annotation

Genes annotated directly (1):
- ARHGEF7 (Rho guanine nucleotide exchange factor 7): located in, IEA
